Organism: Xenopus tropicalis
Source: Gene Ontology annotations
Aspect: biological process
Evidence codes: IBA biological aspect of ancestor

Genes annotated directly: involved in, IBA (16):
cyba, cybb, duox1, duox2, LOC101733866, ncf1, ncf2, ncf4, nox1, nox4, nox5, noxa1, noxo1, noxo1.2, sh3pxd2a, sh3pxd2b

GO term: superoxide anion generation
The enzymatic generation of superoxide, the superoxide anion O2- (superoxide free radical), or any compound containing this species, by a cell in response to environmental stress, thereby mediating the activation of various stress-inducible signaling pathways.
Identifier: GO:0042554
Synonyms: superoxide release
Parent terms: is a superoxide metabolic process
